Organism: Homo sapiens
Source: Harmonizome dataset NURSA Protein Complexes
Set type: protein complex
Association: protein-protein complex associations by identification of protein in complex recovered using IP-MS
Measurement: protein complex by immuno-precipitation followed by mass spectrometry

Genes (142):
- H4C16 (H4 histone 16)
- RPL7 (ribosomal protein L7)
- TUBA3E (tubulin alpha 3e)
- ADD3 (adducin 3)
- DNM2 (dynamin 2)
- HNRNPK (heterogeneous nuclear ribonucleoprotein K)
- MORC3 (MORC family CW-type zinc finger 3)
- ENO3 (enolase 3)
- DDB1 (damage specific DNA binding protein 1)
- ACTL6A (actin like 6A)
- PRKDC (protein kinase, DNA-activated, catalytic subunit)
- MPRIP (myosin phosphatase Rho interacting protein)
- PCBP2 (poly(rC) binding protein 2)
- RPS27A (ribosomal protein S27a)
- RPL10A (ribosomal protein L10a)
- NTPCR (nucleoside-triphosphatase, cancer-related)
- HSPB1 (heat shock protein family B (small) member 1)
- SQSTM1 (sequestosome 1)
- CDC5L (cell division cycle 5 like)
- DNAJC5B (DnaJ heat shock protein family (Hsp40) member C5 beta)
- ACTB (actin beta)
- PHF21A (PHD finger protein 21A)
- H2AC8 (H2A clustered histone 8)
- HNRNPR (heterogeneous nuclear ribonucleoprotein R)
- RPL31 (ribosomal protein L31)
- HNRNPU (heterogeneous nuclear ribonucleoprotein U)
- SEPTIN9 (septin 9)
- RPS25 (ribosomal protein S25)
- PPFIA1 (PPFI scaffold protein A1)
- NADSYN1 (NAD synthetase 1)
- TOP2A (DNA topoisomerase II alpha)
- HDAC1 (histone deacetylase 1)
- HSPA1B (heat shock protein family A (Hsp70) member 1B)
- AHNAK (AHNAK nucleoprotein)
- SEPTIN7 (septin 7)
- KDM1A (lysine demethylase 1A)
- ARID2 (AT-rich interaction domain 2)
- GRIPAP1 (GRIP1 associated protein 1)
- PPFIA2 (PPFI scaffold protein A2)
- TOP2B (DNA topoisomerase II beta)
- SEPTIN4 (septin 4)
- TARDBP (TAR DNA binding protein)
- RPL8 (ribosomal protein L8)
- FKBP15 (FKBP prolyl isomerase family member 15)
- SAMD1 (sterile alpha motif domain containing 1)
- RPS6 (ribosomal protein S6)
- RRBP1 (ribosome binding protein 1)
- THOC1 (THO complex subunit 1)
- TRIP13 (thyroid hormone receptor interactor 13)
- IARS1 (isoleucyl-tRNA synthetase 1)
- RANGAP1 (Ran GTPase activating protein 1)
- RARS1 (arginyl-tRNA synthetase 1)
- PPP2R1A (protein phosphatase 2 scaffold subunit Aalpha)
- POLDIP2 (DNA polymerase delta interacting protein 2)
- MATR3 (matrin 3)
- BCKDHA (branched chain keto acid dehydrogenase E1 subunit alpha)
- HSPA9 (heat shock protein family A (Hsp70) member 9)
- DSG1 (desmoglein 1)
- EIF4A2 (eukaryotic translation initiation factor 4A2)
- EML4 (EMAP like 4)
- ACTC1 (actin alpha cardiac muscle 1)
- PRPF19 (pre-mRNA processing factor 19)
- EIF2S1 (eukaryotic translation initiation factor 2 subunit alpha)
- SEPTIN2 (septin 2)
- U2AF1 (U2 small nuclear RNA auxiliary factor 1)
- AFDN (afadin, adherens junction formation factor)
- POLD2 (DNA polymerase delta 2, accessory subunit)
- PABPC1 (poly(A) binding protein cytoplasmic 1)
- HNRNPF (heterogeneous nuclear ribonucleoprotein F)
- DDX21 (DExD-box helicase 21)
- ELAVL1 (ELAV like RNA binding protein 1)
- ANXA2 (annexin A2)
- EIF4A3 (eukaryotic translation initiation factor 4A3)
- DCD (dermcidin)
- LCN1 (lipocalin 1)
- TUBA1B (tubulin alpha 1b)
- PLOD3 (procollagen-lysine,2-oxoglutarate 5-dioxygenase 3)
- RFC2 (replication factor C subunit 2)
- EEF1A2 (eukaryotic translation elongation factor 1 alpha 2)
- HSP90AB1 (heat shock protein 90 alpha family class B member 1)
- S100A9 (S100 calcium binding protein A9)
- PUF60 (poly(U) binding splicing factor 60)
- LMNA (lamin A/C)
- XRCC5 (X-ray repair cross complementing 5)
- PPFIA3 (PPFI scaffold protein A3)
- SEPTIN10 (septin 10)
- RPL7A (ribosomal protein L7a)
- SNRNP35 (small nuclear ribonucleoprotein U11/U12 subunit 35)
- GTF2I (general transcription factor IIi)
- PLOD1 (procollagen-lysine,2-oxoglutarate 5-dioxygenase 1)
- C4B (complement C4B (Chido/Rodgers blood group))
- RPS4Y1 (ribosomal protein S4 Y-linked 1)
- NUMA1 (nuclear mitotic apparatus protein 1)
- PPP2R5D (protein phosphatase 2 regulatory subunit B'delta)
- CLPX (caseinolytic mitochondrial matrix peptidase chaperone subunit X)
- HNRNPM (heterogeneous nuclear ribonucleoprotein M)
- RPLP0 (ribosomal protein lateral stalk subunit P0)
- HNRNPA1 (heterogeneous nuclear ribonucleoprotein A1)
- SHKBP1 (SH3KBP1 binding protein 1)
- H2BC10 (H2B clustered histone 10)
- RPS3 (ribosomal protein S3)
- MKI67 (marker of proliferation Ki-67)
- TENT2 (terminal nucleotidyltransferase 2)
- FLG2 (filaggrin 2)
- POLDIP3 (DNA polymerase delta interacting protein 3)
- VIM (vimentin)
- MEF2D (myocyte enhancer factor 2D)
- HSPA5 (heat shock protein family A (Hsp70) member 5)
- TUBB (tubulin beta class I)
- MAP1S (microtubule associated protein 1S)
- TUBA4A (tubulin alpha 4a)
- HSP90AA1 (heat shock protein 90 alpha family class A member 1)
- HSPA8 (heat shock protein family A (Hsp70) member 8)
- SF3B3 (splicing factor 3b subunit 3)
- NPM1 (nucleophosmin 1)
- GAPDH (glyceraldehyde-3-phosphate dehydrogenase)
- HSPA6 (heat shock protein family A (Hsp70) member 6)
- EEF1A1 (eukaryotic translation elongation factor 1 alpha 1)
- APC (APC regulator of Wnt signaling pathway)
- HRNR (hornerin)
- CAMP (cathelicidin antimicrobial peptide)
- HNRNPC (heterogeneous nuclear ribonucleoprotein C)
- HMG20B (high mobility group 20B)
- RAB38 (RAB38, member RAS oncogene family)
- DSP (desmoplakin)
- DLAT (dihydrolipoamide S-acetyltransferase)
- RUVBL1 (RuvB like AAA ATPase 1)
- DNHD1 (dynein heavy chain domain 1)
- SORBS1 (sorbin and SH3 domain containing 1)
- MAD1L1 (mitotic arrest deficient 1 like 1)
- RACGAP1 (Rac GTPase activating protein 1)
- SEPTIN6 (septin 6)
- KCTD3 (potassium channel tetramerization domain containing 3)
- RCOR3 (REST corepressor 3)
- CCDC6 (coiled-coil domain containing 6)
- DARS1 (aspartyl-tRNA synthetase 1)
- PPP2CA (protein phosphatase 2 catalytic subunit alpha)
- PPFIA4 (PPFI scaffold protein A4)
- RCOR1 (REST corepressor 1)
- HDAC2 (histone deacetylase 2)
- PSME3 (proteasome activator subunit 3)
- FEN1 (flap structure-specific endonuclease 1)

Set: BL3066 (PPM1D)
